UDP-alpha-D-glucose metabolic process
Caenorhabditis elegans, Gene Ontology annotations

The chemical reactions and pathways involving UDP-alpha-D-glucose, a substance composed of alpha-D-glucose in glycosidic linkage with uridine diphosphate.

Identifier: GO:0006011
Synonyms: UDP-glucose metabolism
Parent terms: is a nucleotide-sugar metabolic process
Child terms with annotated genes: UDP-glucosylation (3)
Aspect: biological process
Evidence codes: IBA biological aspect of ancestor; IDA direct assay; IEA electronic annotation

Genes annotated directly (2):
- D1005.2 (UTP--glucose-1-phosphate uridylyltransferase): involved in, IEA; IBA
- rml-1 (UTP--glucose-1-phosphate uridylyltransferase): involved in, IDA PMID:22132858; IEA; IBA

Further genes annotated to more specific terms (3):
let-268, uggt-1, uggt-2
